# ceratobranchial 5 tooth

Organism: Danio rerio
Source: Alliance of Genome Resources curated wild-type expression
Aspect: zebrafish anatomy

Is a multi-tissue structure composed of dentine, enameloid and tooth pulp. The tips of the ceratobranchial 5 teeth form before the ceratobranchial itself (3.0 mm NL). As they grow ventrally, they meet the perichondrally ossified surface of ceratobranchial 5 and become firmly ankylosed to the bone. Ceratobranchial teeth are the only teeth present in zebrafish and other cypriniforms.

Genes expressed here (19):
- spp1 (secreted phosphoprotein 1): (Larval:Days 14-20, RNA in situ) PMID:19255778
- ssuh2rs1 (ssu-2 homolog, related sequence 1): (Larval:Days 7-13, RNA in situ) PMID:27680507; (Larval:Day 4, RNA in situ) PMID:27680507; 3 more
- acp5a (acid phosphatase 5, tartrate resistant a): (Larval:Days 7-13, expression assay) PMID:16458082
- bglap (bone gamma-carboxyglutamate protein): (Larval:Day 5, RNA in situ) PMID:19906866; (Larval:Days 7-13, immunohistochemistry) PMID:16458082
- mgp (matrix Gla protein): (Larval:Days 7-13, RNA in situ) PMID:16458082
- ercc2 (ERCC excision repair 2, TFIIH core complex helicase subunit): (Adult, RT-PCR) PMID:22187342
- col27a1a (collagen, type XXVII, alpha 1a): (Larval:Protruding-mouth, RNA in situ) PMID:20041163
- acvr1l (activin A receptor, type 1 like): (Larval:Protruding-mouth, immunohistochemistry) PMID:11759004; (Larval:Day 5, immunohistochemistry) PMID:11759004; 1 more
- prdm1a (PR domain containing 1a, with ZNF domain): (Hatching:Long-pec, RNA in situ) PMID:19777590
- ca6 (carbonic anhydrase 6): (Adult, RT-PCR) PMID:29230365
- smoc2 (SPARC related modular calcium binding 2): (Hatching:Long-pec, RNA in situ) PMID:22152679; (Larval:Protruding-mouth, RNA in situ) PMID:22152679
- col10a1a (collagen, type X, alpha 1a): (Larval:Day 6, RNA in situ) PMID:31270539; (Larval:Day 4, RNA in situ) PMID:31270539; 4 more
- rspo3 (R-spondin 3): (Adult, RNA in situ) PMID:33712657
- pthlha (parathyroid hormone-like hormone a): (Larval:Day 6, RNA in situ) PMID:22761277
- dlx2b (distal-less homeobox 2b): (Hatching:Long-pec, RNA in situ) PMID:18590717; (Larval:Protruding-mouth, RNA in situ) PMID:22152679; 1 more
- col10a1b (collagen, type X, alpha 1b): (Larval:Day 6, RNA in situ) PMID:31270539; (Larval:Day 4, RNA in situ) PMID:31270539
- sp7 (Sp7 transcription factor): (Larval:Protruding-mouth, RNA in situ) PMID:23236130; (Larval:Day 4, RNA in situ) PMID:18654627
- bmp2a (bone morphogenetic protein 2a): (Larval:Protruding-mouth, RNA in situ) PMID:22152679
- col1a2 (collagen, type I, alpha 2): (Larval:Day 4, RNA in situ) PMID:21670068

Further genes annotated to more specific terms (27):
dlx3b dlx5a fgf3 bmp2b itgav fgf4 dlx4b bmp4 dlx2a gja1b col1a1a cyp26b1 rspo2 dlx4a lhx8a itgb3b enam dkk1b eve1 lhx6a atp2b1a scpp5 sparc scpp1 dpt
vps4b pitx2

Identifier: ZFA:0000694
Synonyms: pharyngeal tooth; teeth; tooth
Parent terms: is a anatomical entity; is a multi-tissue structure; part of pharynx; part of ceratobranchial 5 bone
Child terms with annotated genes: tooth pulp (10); ceratobranchial 5 replacement  tooth (4); ceratobranchial 5 primary tooth (24)
